# leukocyte apoptotic process

Organism: Homo sapiens
Source: Harmonizome dataset GO Biological Process Annotations 2015
Set type: biological process

Any apoptotic process in a leukocyte, an achromatic cell of the myeloid or lymphoid lineages capable of ameboid movement, found in blood or other tissue. (Gene Ontology, GO_0071887)

Genes (21):
GLI3, IFNG, IRF3, BAK1, RIPK1, HCAR2, AKT1, IL2RA, FASLG, BCL2L11, TRAF3IP2, IL6, RPS6, TNFRSF21, DFFA, CLC, BAX, FAS, CTSL, BCL10, DNAJA3

Link: http://amigo.geneontology.org/amigo/term/GO:0071887
